L-leucine biosynthetic process
Pseudomonas aeruginosa PAO1, Gene Ontology annotations

The chemical reactions and pathways resulting in the formation of L-leucine, 2-amino-4-methylpentanoic acid.

Identifier: GO:0009098
Synonyms: L-leucine anabolism; L-leucine biosynthesis; L-leucine formation; L-leucine synthesis
Parent terms: is a L-leucine metabolic process; is a pyruvate family amino acid biosynthetic process; is a branched-chain amino acid biosynthetic process
Aspect: biological process
Evidence codes: IBA biological aspect of ancestor; IEA electronic annotation

Genes annotated directly (6):
- ilvE (branched-chain amino acid aminotransferase): involved in, IBA; IEA
- leuA (2-isopropylmalate synthase): involved in, IEA
- leuB (3-isopropylmalate dehydrogenase): involved in, IEA; IBA
- leuC (3-isopropylmalate dehydratase large subunit): involved in, IEA
- leuD (isopropylmalate isomerase small subunit): involved in, IEA; IBA
- PA1217 (2-isopropylmalate synthase): involved in, IBA
